# IRE1-RACK1-PP2A complex

Organism: Homo sapiens
Source: miEAA, miRPathDB GO Cellular component mature

microRNAs (1):
hsa-miR-186-5p
